GO term: epidermal growth factor receptor binding
Species: Macaca mulatta
Database: Gene Ontology annotations
Description: Binding to an epidermal growth factor receptor.
Identifier: GO:0005154
Synonyms: EGF receptor binding; EGFR binding; TGF-alpha receptor binding; TGFalpha receptor binding; transforming growth factor alpha receptor binding
Parent terms: is a growth factor receptor binding
Aspect: molecular function
Evidence codes: IBA biological aspect of ancestor; IEA electronic annotation; ISS sequence or structural similarity

Genes annotated directly (6):
- EPGN (epithelial mitogen): enables, IBA; IEA
- ERBB4 (erb-b2 receptor tyrosine kinase 4): enables, IBA; IEA
- EREG (epiregulin): enables, IBA; IEA
- HBEGF (heparin binding EGF like growth factor): enables, IEA; IBA
- PLSCR1 (phospholipid scramblase 1): enables, ISS
- TGFA (transforming growth factor alpha): enables, IEA; IBA; ISS

Genes annotated directly: enables, IBA (5):
- AREG (amphiregulin)
- BTC (betacellulin)
- GRAP (GRB2 related adaptor protein)
- LINGO1 (leucine rich repeat and Ig domain containing 1)
- SLA (Src like adaptor)

Genes annotated directly: enables, IEA (14):
GRB2, AGR2, VAV2, SNX1, EFEMP1, EGF, SOCS5, SNX2, SNX4, FER, SACK1B, RNF126, CBLC, CCDC88A
